restrictive cardiomyopathy
Homo sapiens, Harmonizome dataset HPO Gene-Disease Associations

Restrictive left ventricular physiology is characterized by a pattern of ventricular filling in which increased stiffness of the myocardium causes ventricular pressure to rise precipitously with only small increases in volume, defined as restrictive ventricular physiology in the presence of normal or reduced diastolic volumes (of one or both ventricles), normal or reduced systolic volumes, and normal ventricular wall thickness. (Human Phenotype Ontology, HP_0001723)

Link: http://compbio.charite.de/hpoweb/showterm?id=HP:0001723
Set type: phenotype
Association: gene-phenotype associations by mapping disease genes to disease phenotypes
Measurement: association by data aggregation

Genes (6):
- PDGFRA (platelet derived growth factor receptor alpha)
- ACTC1 (actin alpha cardiac muscle 1)
- PIGT (phosphatidylinositol glycan anchor biosynthesis class T)
- MYL3 (myosin light chain 3)
- TNNI3 (troponin I3, cardiac type)
- ABCC6 (ATP binding cassette subfamily C member 6)
